Transcription factor: ISL1 (ISL LIM homeobox 1)
Species: Homo sapiens
Database: ChEA3 tissue library, osteoblast
Content: genes co-expressed with the factor in samples of this tissue

Co-expressed genes (299):
TERT, LYPD3, RP11-169K16.8, AC018738.2, PCDH8, CTD-2545G14.7, ATP5F1EP2, PSG10P, TRHDE, TBX3, GLRXP3, RSPO4, GATA2, RP11-134F2.7, RPL3P2, CTD-2410N18.5, ZNF536, PSG9, SSTR1, RP11-461G12.2, STK24P1, CNN2P1, CTA-351J1.1, RPL39P5, MRPS36P1,
RP11-805F19.4, PSG11, TBX2, DMRT2, EIF4BP2, TBX5, FAM167A, EEF1A1P1, HOXC11, HOXD12, MTCO1P2, SNRPEP2, RPS15P5, HSP90AA6P, HOXD13, RP11-46D6.4, COL7A1, TBX4, PHF5AP1, RP11-831H9.11, PSG4, GOT2P3, RP11-815N9.2, RPSAP53, EIF2S2P4,
RP3-509I19.1, SERPINH1P1, SALL1, RPL26P3, RPS16P8, SNX19P2, AC002069.5, PSG8, OLFM4, PGM5P4, CCDC71L, ACKR4, TLNRD1, PSG6, HELZ2, EEF1A1P10, AC009065.1, SUCLA2P1, TFAP2A, DNAJA1P2, PSG7, EEF1A1P36, NOP56P1, HNRNPA1P69, RP11-64K7.1,
AC016739.2, HOXC13, CPXM2, RAD51L3-RFFL, AL021546.6, ZDHHC23, RPS3AP39, CHRM2, TOR4A, PRKG2, ANKRD19P, LGMNP1, RPSAP63, FOXF1, MSMP, RP11-302M6.4, GPX1P2, MAGEC2, RP13-88F20.1, OGFR, TMEM252, F10, TMED10P2, TRNP1, DLL4,
TMA16P1, HLA-H, UCN2, GRIN2D, SIRPAP1, CAMK2N1, TCIM, RP11-107F6.4, RP11-159J3.1, LLFOS-48D6.2, IL4I1, RPL36A-HNRNPH2, DKK1, PSG3, RP11-158N24.1, HSPB3, SNRPGP2, IL17RA, MEIS1, MT1B, SHOX, SST, XXBAC-BPG246D15.9, NACA3P, HIC1,
NPM1P40, FOXF2, SOCS1, PRLR, SINHCAFP3, GOT2P2, ISL2, CTD-2576F9.1, AC037459.4, EIF4A1P4, RP11-333A23.2, SFRP1, RP11-345J13.1, RP11-78F17.3, GPR150, AC002310.13, UNC93B2, YBX1P6, TRAT1, CPXCR1, HMGB1P42, CLEC11A, KRT19P1, MAB21L1, F7,
DUX4L34, FYB1, CTC-232H10.1, EEF1A1P4, HOXC12, HOMER3, ATP6V0CP3, REXO1, RCC2P5, OR1A2, IRX1, VAT1L, CAPN15, ZC3H4, CH17-478G19.2, PSG5, RPL12P26, CSF3, RP11-325O24.5, S1PR3, ACVRL1, RP4-595K12.1, BATF2, CIDEB, NRBF2P1,
LCE2A, RPL23AP97, RP11-79P5.10, RAB4B-EGLN2, RP11-195C7.2, AKR1B1P7, RP11-983G14.3, PARP4P2, RP11-174O3.1, HNRNPA1P26, TNIP2, KRT8P18, MT1X, RPL15P20, CFAP126, UNC93B6, CTD-2073O6.1, ZNF703, EEF1GP1, TWIST2, RP11-1035H13.3, CDC42EP4, OAF, AC069368.3, IRX2-DT,
ECE1, PCDH8P1, LINC02572, CNNM1, ARID3A, PROB1, EEF1A1P19, GYG1P3, RP3-337H4.6, EEF1A1P17, LTO1, SHROOM3, LA16C-3G11.7, TNFSF13B, RGL3, RPS8P10, TRIP6, SLC25A5P1, CPSF1, MASP1, RP11-466J24.1, CDC20P1, REN, SUPT16HP1, FAM86GP,
DOCK2, CTC-260F20.3, PTBP1P, GRTP1, ADCY3, NEFHP1, MT1M, RP11-170M17.2, MGAT1, DAB1, RP11-111F16.2, TRABD, CEBPB, ABHD17A, ID1, KMT5AP1, HSPA9P1, PGM5, SLX1B, ADCK5, IRF2BPL, DUS1L, SDCBP2, PTPRN2, RP11-589F5.4,
CLIC6, RPL3P7, SIM1, PRDM8, ANO4, GJD3, PIM3, CHKB-CPT1B, SOD3, POTEJ, NPM1P23, RP11-274E7.2, GPR4, RP11-564A8.4, RNASEK-C17orf49, EEF1A1P7, SNCG, FRMD3, HOXD10, IL15RA, ZNF710, PRR5, HLA-C, SHC3, RPSAP48,
RPL19P20, GPR153, METRN, CTD-2054N24.1, PBX4, SCRIB, CH17-12M21.1, ADAMTS7P1, RP4-612B15.2, RPL3P3, ALDH1A1, APBB1IP, TAPBP, RPS6P22, FAM162B, SHOX2, AGRN, GSTT2, DDIT4L, CACTIN, ECEL1P2, RAB3D, TNFSF12, CTC-360G5.8
